# bradykinin receptor activity

Organism: Rattus norvegicus
Source: Gene Ontology annotations
Aspect: molecular function
Evidence codes: IBA biological aspect of ancestor; IDA direct assay; IEA electronic annotation; ISO sequence orthology

Combining with bradykinin to initiate a change in cell activity.

Genes annotated directly (2):
- Bdkrb1 (bradykinin receptor B1): enables, IDA PMID:12025968; IEA; IBA; ISO
- Bdkrb2 (bradykinin receptor B2): enables, IDA PMID:1715575; IEA; IBA; ISO

Identifier: GO:0004947
Parent terms: is a G protein-coupled peptide receptor activity
